regulation of actin nucleation
Dictyostelium discoideum, Gene Ontology annotations

Any process that modulates the frequency, rate or extent of actin nucleation, the initial step in the formation of an actin filament in which actin monomers combine to form a new filament.

Identifier: GO:0051125
Parent terms: is a regulation of actin filament organization
Regulates: regulates actin nucleation
Child terms with annotated genes: regulation of Arp2/3 complex-mediated actin nucleation (14); negative regulation of actin nucleation (2); positive regulation of actin nucleation (1)
Aspect: biological process
Evidence codes: IBA biological aspect of ancestor

Genes annotated directly (1):
- DDB_G0288569 (hypothetical protein): involved in, IBA

Further genes annotated to more specific terms (15):
- carmil (leucine-rich repeat-containing protein)
- DDB_G0276791 (leucine-rich repeat-containing protein)
- DDB_G0278629 (hypothetical protein)
- DDB_G0282263 (leucine-rich repeat-containing protein)
- DDB_G0285081 (leucine-rich repeat-containing protein)
- DDB_G0286003 (leucine-rich repeat-containing protein)
- DDB_G0286681 (hypothetical protein)
- DDB_G0291009 (hypothetical protein)
- DDB_G0291263 (hypothetical protein)
- DDB_G0293920 (hypothetical protein)
- DG1112 (RasGTPase-activating protein)
- gacW (RhoGAP domain-containing protein)
- gmfA (ADF/cofilin-like domain-containing protein)
- hspc300 (component of SCAR regulatory complex)
- scrA (hypothetical protein)
